TLE3
Homo sapiens, miEAA, TransmiR Transcription factors precursor

microRNAs (71):
hsa-mir-1203 hsa-mir-1255b-2 hsa-mir-3117 hsa-mir-3926-1 hsa-mir-4761 hsa-mir-3150a hsa-mir-216a hsa-mir-4477a hsa-mir-548z hsa-mir-6718 hsa-mir-99a hsa-mir-3605 hsa-mir-4275 hsa-mir-4422 hsa-mir-320b-1 hsa-mir-216b hsa-mir-30e hsa-mir-603 hsa-mir-2909 hsa-mir-4708 hsa-mir-4256 hsa-mir-5705 hsa-mir-12136 hsa-mir-7110 hsa-mir-6716
hsa-mir-4282 hsa-mir-634 hsa-let-7c hsa-mir-5698 hsa-mir-4457 hsa-mir-211 hsa-mir-10396a hsa-mir-181a-2 hsa-mir-490 hsa-mir-548ah hsa-mir-1178 hsa-mir-1-2 hsa-mir-217 hsa-mir-6854 hsa-mir-7849 hsa-mir-4505 hsa-mir-8068 hsa-mir-4661 hsa-mir-125b-2 hsa-mir-615 hsa-mir-5692b hsa-mir-4450 hsa-mir-612 hsa-mir-384 hsa-mir-325
hsa-mir-1302-4 hsa-mir-4528 hsa-mir-181b-2 hsa-mir-4306 hsa-mir-3137 hsa-mir-1284 hsa-mir-4485 hsa-mir-625 hsa-mir-548n hsa-mir-1202 hsa-mir-21 hsa-mir-378e hsa-mir-5194 hsa-mir-133a-1 hsa-mir-4744 hsa-mir-4296 hsa-mir-4756 hsa-mir-3648-2 hsa-mir-3160-2 hsa-mir-6512 hsa-mir-3134
